GO term: Arp2/3 complex binding
Species: Candida albicans SC5314
Database: Gene Ontology annotations
Description: Binding to an Arp2/3 complex, a protein complex that contains two actin-related proteins, Arp2 and Arp3, and five novel proteins (ARPC1-5).
Identifier: GO:0071933
Parent terms: is a protein-containing complex binding
Aspect: molecular function
Evidence codes: IBA biological aspect of ancestor; IEA electronic annotation

Genes annotated directly (3):
- CAALFM_C600660CA (uncharacterized protein): enables, IEA; IBA
- MYO5 (myosin 5): enables, IEA
- CAALFM_CR00600CA (uncharacterized protein): enables, IBA
